# thymic epithelium

Organism: Homo sapiens
Source: Harmonizome dataset TISSUES Text-mining Tissue Protein Expression Evidence Scores
Set type: tissue
Association: protein-tissue associations from automated text-mining of biomedical literature
Measurement: association by text-mining

Genes (211):
FOXN1, AIRE, CD4, TMPO, PRSS16, CD58, PSMB11, HOXA3, DLL4, HLA-B, SLC46A2, TRAC, CD5, LY75, CD48, CCL25, FGF7, ITGA6, IL7, CD6, ITGA5, ICAM1, KRT8, EGFL8, KRT5,
CD69, CD34, CD40, THY1, GCM2, CDR1, CD44, RWDD1, CIITA, KRT14, GPR62, ALCAM, FOXP3, DLL1, LTBR, RAG2, HLA-G, IGF2, SMUG1, TP53, FN1, IL1A, EPHB2, CD7, ZBTB7B,
TBC1D5, EPHB3, PAX1, KITLG, CTSL, PPP2R3C, NOTCH1, PAX9, LRRC8A, KIT, CTSV, IL2, NR2C2, PCOLCE2, RELB, CD40LG, DPT, NKX2-6, ITGA4, TTC7A, CDCA7, BTN1A1, TRAF6, PLET1, EFNB1,
CD2, SNED1, IGF1R, INS, CSF2, TES, ATF7IP, IL7R, SLC7A5, CD99, CCNT2, IL6, TSLP, LGALS1, CBX4, BMP4, MFNG, CXCL12, CDR2, RAG1, CD83, NPS, TAP1, FOXP2, HNRNPAB,
LFNG, CD276, ITGA3, CHRNA1, RYK, UBA3, IL1B, LAMC2, HLA-E, CD80, VCAM1, SLC2A1, EGFR, CSF2RB, IGF1, BTNL2, SPIB, SLC6A7, CCL21, DLK1, UMPS, NR3C1, HAVCR2, FGF10, PRSS30P,
PTCRA, GJB4, OXGR1, KREMEN1, NKX2-1, ALYREF, H2BC10, H2BC6, FASLG, H2BC8, HLA-DMA, IL2RG, ITGB4, JAG1, PKP3, ERCC1, B3GAT1, LCK, ITGAL, E2F3, HLA-A, FBF1, FOXN4, PREB, ITGB2,
TTN, ITGA2, LMLN, PRL, POFUT1, SYPL1, NSG2, MMP23B, PBRM1, B2M, CTSS, MTA2, CD72, CD1D, DNTT, KRT4, LAMA1, TRIAP1, HLA-DRB1, GJB5, SST, HLA-C, TM4SF1, NGF, IVL,
CLIC4, IL4, KRT16, ENO2, HNRNPL, HEXIM1, ITK, HLA-DPB1, SOX13, EOMES, ITGAE, SRSF3, PBX1, CDH1, BCL2, TNF, CD74, SERPINH1, CHGA, KRT20, ICA1, HOXD3, CDKN2A, NDUFA5, H2BC7,
H2BC4, RFX5, CCL17, SYP, FOXG1, TG, CD109, KRT1, PLXND1, CD164, ITGA7
